protein localization to cell division site
Saccharomyces cerevisiae S288C, Gene Ontology annotations

A cellular protein localization process in which a protein is transported to, or maintained at, the site of cell division.

Identifier: GO:0072741
Synonyms: protein localisation to cell division site
Parent terms: is a intracellular protein localization
Child terms with annotated genes: protein localization to cell division site after cytokinesis (2); protein localization to cell division site involved in mitotic actomyosin contractile ring assembly (1); protein localization to actomyosin contractile ring (2)
Aspect: biological process
Evidence codes: IGI genetic interaction; IMP mutant phenotype

Genes annotated directly (4):
- BNI5 (Bni5p): involved in, IMP (has input MYO1) PMID:21173112
- IQG1 (Iqg1p): involved in, IMP (part of mitotic cytokinesis; has input MYO1) PMID:21173112
- RVS167 (amphiphysin): involved in, IGI with HOF1 (has input IQG1) PMID:23469085
- HOF1 (formin-binding protein HOF1): involved in, IGI with RVS167 (has input IQG1) PMID:23469085

Further genes annotated to more specific terms (5):
- AIM44 (Aim44p)
- BSP1 (Bsp1p)
- MLC1 (Mlc1p)
- MYO1 (myosin 1)
- NAP1 (histone chaperone NAP1)
